Organism: Homo sapiens
Source: Harmonizome dataset GO Biological Process Annotations
Set type: biological process
Association: gene-biological process associations from curated gene annotations
Measurement: association by literature curation

Genes (9):
AK5, DUT, GUK1, CMPK2, TYMS, CMPK1, ADK, TBPL1, DTYMK

Gene list: deoxyribose phosphate biosynthetic process
The chemical reactions and pathways resulting in the formation of deoxyribose phosphate, the phosphorylated sugar 2-deoxy-erythro-pentose. (Gene Ontology, GO_0046385)
Link: http://amigo.geneontology.org/amigo/term/GO:0046385
